Organism: Caenorhabditis elegans
Source: Gene Ontology annotations
Aspect: biological process
Evidence codes: IBA biological aspect of ancestor

Genes annotated directly (3):
- aph-1 (Gamma-secretase subunit aph-1): involved in, IBA
- aph-2 (Nicastrin): involved in, IBA
- pen-2 (Gamma-secretase subunit pen-2): involved in, IBA

GO term: Notch receptor processing
The series of successive proteolytic cleavages of the Notch protein, which result in an active form of the receptor.
Identifier: GO:0007220
Synonyms: N receptor processing
Parent terms: is a protein metabolic process
